GeneRIF Biological Term Annotations
Organism: Homo sapiens
Source: Harmonizome
Statements describing functions of genes distilled from biomedical publications

## saccadic
Genes: PINK1, RGS4

## leukonychia
White discoloration of the nails. (Human Phenotype Ontology, HP_0001820)
Genes: GJB2, PLCD1

## stucco
Genes: FGFR3, PIK3CA

## p20s
Genes: CRYAA, CRYAB

## taaa
Genes: GC, IFNG, NOS2, PCA3

## ctnna2
catenin (cadherin-associated protein), alpha 2.  (NCBI Entrez Gene Database, 1496)
Genes: CTNNA2, CTNNA3, LRRTM1, LRRTM2

## munc18asyx1a
Genes: STX1A, STXBP1

## mir941
Genes: KDM6B, MIR1247, MIR941-1

## psychology
Genes: CHRNA4, HTR2C

## homocystinuria
An amino acid metabolic disorder that involves an accumulation of homocysteine in the serum and an increased excretion of homocysteine in the urine. (Human Disease Ontology, DOID_9263)
Genes: CBS, FBN1, MMACHC, MMADHC, MTRR

## mir351
Genes: ANGPT2, VEGFA

## susceptiblity
Genes: KCNJ8, NLRP1, RELN, TNR, TRAF3IP2

## trailing
Genes: CDC42, KIF1C, PPP1R14B, RAC1, RHOA

## pale
Genes: NRP1, PLVAP, SNCA, VIM

## adrenoceptor
Genes: ADRA2B, ADRB2, ADRB3, IFNA1, PPARG, TLR9

## pbx1hoxc8
Genes: HOXC8, PBX1, ZBTB16

## setd8
SET domain containing (lysine methyltransferase) 8.  (NCBI Entrez Gene Database, 387893)
Genes: PCNA, KMT5A

## mir20621
Genes: MIR206, MIR21, RASA1, SPRED1

## vib
Genes: CHST14, SLC39A13

## ethylene
Genes: CSNK2A1, PRG4

## spondyloepiphyseal
Genes: ACAN, CHST1, CHST3, COL2A1, TRAPPC2, TRPV4

## dissecans
Genes: ACAN, MMP13, MMP3

## mir99b
Genes: MIR100, MIR181A1, MIR181B1, MIR99A, MIR99B, MTOR

## drb10401
Genes: HLA-DPB1, HLA-DRB1

## fib
Genes: C4BPA, CPB2, FGB, FN1, GP6, MMP9

## s396s404
Genes: GSK3B, MAPT

## fam20a
Genes: FAM20A, SOCS3

## chromate
Genes: CDKN2A, GSTT1, TNF

## epoxidase
Genes: CYP17A1, MBTPS1

## pike
Genes: AGAP2, EGFR

